# GOBP_BETA_D_GALACTOSE_CATABOLIC_PROCESS_VIA_UDP_GALACTOSE_LELOIR_PATHWAY

Organism: Homo sapiens
Source: MSigDB 2026.2.Hs, GO biological process

beta-D-galactose catabolic process via UDP-galactose, Leloir pathway

Members (5):
- GALT (galactose-1-phosphate uridylyltransferase)
- PGM1 (phosphoglucomutase 1)
- GALE (UDP-galactose-4-epimerase)
- GALM (galactose mutarotase)
- GALK1 (galactokinase 1)

Exact source: GO:0033499
